positive regulation of aldosterone biosynthetic process
Bos taurus, Gene Ontology annotations

Any process that activates or increases the frequency, rate or extent of the chemical reactions and pathways resulting in the formation of aldosterone.

Identifier: GO:0032349
Synonyms: up regulation of aldosterone biosynthetic process; up-regulation of aldosterone biosynthetic process; upregulation of aldosterone biosynthetic process
Parent terms: is a regulation of aldosterone biosynthetic process; is a positive regulation of steroid hormone biosynthetic process; is a positive regulation of alcohol biosynthetic process
Regulates: positively regulates aldosterone biosynthetic process
Aspect: biological process
Evidence codes: IEA electronic annotation

Genes annotated directly (2):
- BMP6 (bone morphogenetic protein 6): involved in, IEA
- WNT4 (Wnt family member 4): involved in, IEA
